GOBP_MITOCHONDRION_LOCALIZATION
Mus musculus, MSigDB 2026.2.Mm, GO biological process

mitochondrion localization

Exact source: GO:0051646

Members (66):
- Armc1 (armadillo repeat containing 1)
- Armc10 (armadillo repeat containing 10)
- Atp2a1 (ATPase, Ca++ transporting, cardiac muscle, fast twitch 1)
- Ubb (ubiquitin B)
- Prkn (parkin RBR E3 ubiquitin protein ligase)
- Kif5b (kinesin family member 5B)
- Msto1 (misato 1, mitochondrial distribution and morphology regulator)
- Agbl4 (ATP/GTP binding protein-like 4)
- Hsbp1 (heat shock factor binding protein 1)
- Trak1 (trafficking protein, kinesin binding 1)
- Dnm1l (dynamin 1-like)
- Mark1 (MAP/microtubule affinity regulating kinase 1)
- Mfn2 (mitofusin 2)
- Armcx2 (armadillo repeat containing, X-linked 2)
- Kifc2 (kinesin family member C2)
- Mgarp (mitochondria localized glutamic acid rich protein)
- Brat1 (BRCA1-associated ATM activator 1)
- Mapt (microtubule-associated protein tau)
- Atcay (ATCAY kinesin light chain interacting caytaxin)
- Rhot2 (ras homolog family member T2)
- Hap1 (huntingtin-associated protein 1)
- Mfn1 (mitofusin 1)
- Uchl1 (ubiquitin carboxy-terminal hydrolase L1)
- Nectin2 (nectin cell adhesion molecule 2)
- Opa1 (OPA1, mitochondrial dynamin like GTPase)
- Spast (spastin)
- Sybu (syntabulin (syntaxin-interacting))
- Lrrk2 (leucine-rich repeat kinase 2)
- Synj2bp (synaptojanin 2 binding protein)
- Kif5c (kinesin family member 5C)
- Zbed3 (zinc finger, BED type containing 3)
- Fez1 (fasciculation and elongation protein zeta 1)
- Kifbp (kinesin family binding protein)
- Plin5 (perilipin 5)
- Plec (plectin)
- Agtpbp1 (ATP/GTP binding protein 1)
- Ogt (O-linked N-acetylglucosamine (GlcNAc) transferase (UDP-N-acetylglucosamine:polypeptide-N-acetylglucosaminyl transferase))
- Slc4a5 (solute carrier family 4, sodium bicarbonate cotransporter, member 5)
- Bhlha15 (basic helix-loop-helix family, member a15)
- Nefh (neurofilament, heavy polypeptide)
- Tspan9 (tetraspanin 9)
- Hif1a (hypoxia inducible factor 1, alpha subunit)
- Nefl (neurofilament, light polypeptide)
- Rhot1 (ras homolog family member T1)
- Hdac6 (histone deacetylase 6)
- Trak2 (trafficking protein, kinesin binding 2)
- Cluh (clustered mitochondria homolog)
- Actr10 (ARP10 actin-related protein 10)
- Pkd1 (polycystin 1, transient receptor potential channel interacting)
- Wasf1 (WASP family, member 1)
- Mtm1 (X-linked myotubular myopathy gene 1)
- Myo19 (myosin XIX)
- Kif1b (kinesin family member 1B)
- Tle6 (transducin-like enhancer of split 6)
- Armcx1 (armadillo repeat containing, X-linked 1)
- Kat2a (K(lysine) acetyltransferase 2A)
- Dynll1 (dynein light chain LC8-type 1)
- Ehbp1l1 (EH domain binding protein 1-like 1)
- Armcx3 (armadillo repeat containing, X-linked 3)
- Map6 (microtubule-associated protein 6)
- Map1b (microtubule-associated protein 1B)
- Armcx6 (armadillo repeat containing, X-linked 6)
- Tspan4 (tetraspanin 4)
- Mul1 (mitochondrial ubiquitin ligase activator of NFKB 1)
- Epcip (exosomal polycystin 1 interacting protein)
- Kif5a (kinesin family member 5A)
